Organism: Sus scrofa
Source: Gene Ontology annotations
Aspect: molecular function
Evidence codes: IBA biological aspect of ancestor; IDA direct assay; IEA electronic annotation; ISS sequence or structural similarity

Genes annotated directly (9):
- AK4: enables, IEA
- AK7: enables, IBA; IEA
- AK2: enables, IEA
- AK1: enables, IDA PMID:2551297; IEA
- A0A287BQC1: enables, IEA; IBA
- AK6: enables, IEA; IBA
- AK3: enables, IEA; IBA
- AK5: enables, IEA
- AK8: enables, IEA; IBA; ISS

GO term: AMP kinase activity
Catalysis of the reaction: ATP + AMP = 2 ADP.
Identifier: GO:0004017
Synonyms: adenylate kinase activity
Parent terms: is a nucleoside monophosphate kinase activity
